very-low-density lipoprotein particle receptor binding
Bos taurus, Gene Ontology annotations

Binding to a very-low-density lipoprotein receptor.

Identifier: GO:0070326
Synonyms: very-low-density lipoprotein receptor binding; VLDL receptor binding; VLDLR binding
Parent terms: is a lipoprotein particle receptor binding
Aspect: molecular function
Evidence codes: IBA biological aspect of ancestor; IEA electronic annotation

Genes annotated directly (3):
- APOE (apolipoprotein E): enables, IEA
- LRPAP1 (LDL receptor related protein associated protein 1): enables, IBA; IEA
- RELN (reelin): enables, IEA
